Organism: Homo sapiens
Source: Enrichr library Rare Diseases AutoRIF ARCHS4 Predictions
Set type: genes associated with a disease
Resource: https://amp.pharm.mssm.edu/geneshot/

Genes (200):
CPB2, CREG1, MGAT1, APOE, ACAA1, ADH6, APOC2, SIRPA, RXRA, SEPHS2, NUCB1, ARHGEF10L, ANG, APOC1, PLG, UGT1A4, FGB, OGFR, SELENOP, NR1I2, HGD, TGOLN2, F7, RP4-608O15.3, CYP8B1,
GYS2, C1QC, NAGLU, ASGR1, APOC4-APOC2, NR1H4, C8A, CFI, PCYT2, CEBPA, SDS, PROC, CYP2C9, AADAC, C3P1, RP5-966M1.6, PRODH2, ORM2, CYP2E1, FGG, CFHR2, GRINA, A1CF, F13B, CEBPB,
MBL2, PCK1, HPX, SLC66A2, F9, C4B, BHMT2, HSD17B6, F11, CYP2C8, C8B, ITIH1, BCL3, GJB1, GLUD1, FTCD, SLC2A2, C1S, CYP4F2, SAA4, TMBIM1, ALDH2, ASGR2, CTSZ, ACADVL,
OTC, HNMT, SLC22A7, ANGPTL3, F2, MTND4P20, TF, ACSM5, APOC3, SERPINC1, HNF4A, AMBP, FGL1, WDR81, POR, KNG1, CTSD, ALB, GLYCTK, LAMP1, AOX1, F5, ADH1A, GRN, ITIH3,
MAT1A, C4A, TMT1A, TDO2, VTN, MAN2B1, ABCG8, SERPINF2, PCK2, MST1P2, PC, ASL, NINJ1, APOH, CTSB, CTDSP1, MGAT4B, APOA5, TMEM127, HGFAC, SEC16B, MAOB, SLC22A1, CYP4A11, CERS2,
FGA, SERPINA11, AGT, MLXIPL, CFB, C4BPA, RAB20, OAF, HPD, INHBC, ITIH4, ALDH4A1, H6PD, CTSA, FMO5, CYP2D6, HPN, SERPIND1, KHNYN, ABCD1, SERPINA4, A2M, C1RL, PAH, C6,
MST1, SLC25A47, ARG1, G6PC1, OSGIN1, ACP2, SDF4, EPHX1, HPR, ATRN, GAA, RBP4, CYP27A1, AGXT, DPYS, CD68, UGT2B7, C3, AFM, CFHR5, ENTPD5, HP, ACOX2, HAO1, SERPINA1,
SERPING1, BAAT, SLC28A1, SLCO2B1, UGT2B10, TOM1, ACSL1, C2, TPCN1, AKR1C4, FCGRT, PSAP, SLCO1B1, UGT2B4, CYP2C18, SLC15A3, ORM1, TMEM37, ITIH2, IL13RA1, C5, SLC38A3, FURIN, PLEKHM2, TMEM176A

Gene set: Hypolipoproteinemia
